# FLI1 (Fli-1 proto-oncogene, ETS transcription factor) (part 5 of 7)

Organism: Homo sapiens
Source: UniBind robust binding sites
Method: ChIP-seq peaks with a well-placed motif match, within 1000 bases of a transcription start site; from most of the collection's experiments

Genes with a site, most supported first, continued:
LUZP1, ENSG00000289014, HTR1D, ZNF436, ZNF436-AS1, ASAP3, ID3, MDS2, CNR2, H3P1, MYOM3, ENSG00000232298, ENSG00000288982, RCAN3AS, RPL26P8, SRRM1, AL445471.2, LDLRAP1, PDIK1L, FAM110D, ENSG00000278572, HMGN2, ARID1A, AL512408.1, ENSG00000290006,
ZDHHC18, GPATCH3, KDF1, SLC9A1, MAP3K6, AHDC1, FAM76A, AL020997.5, PPP1R8, ENSG00000286433, PTAFR, DNAJC8, SESN2, SNORA44, RAB42, TMEM200B, AL357500.1, ENSG00000277916, PTPRU, RN7SKP91, ENSG00000215900, SNRNP40, ZCCHC17, FABP3, TINAGL1,
ENSG00000229167, AL354919.1, PTP4A2, LOC128031832, KPNA6, ENSG00000290045, LCK, MARCKSL1, TSSK3, FAM229A, BSDC1, ENSG00000254553, ZBTB8B, SYNC, NHSL3, FNDC5, RNF19B, AK2, AZIN2, TRIM62, ZNF362, GJA4, TMEM35B, ENSG00000284773, ZMYM1,
PSMB2, C1orf216, AGO4, AGO1, TRAPPC3, STK40, AL596257.1, ZC3H12A, LITATS1, CDCA8, ENSG00000230955, POU3F1, ENSG00000286552, LINC01343, RHBDL2, RNU6-605P, AL442071.2, BMP8A, PPIEL, PABPC4, HEYL, HPCAL4, TRIT1, MYCL, MFSD2A,
PPT1, RLF, ENSG00000213172, ENSG00000290111, SCMH1-DT, LOC128125817, RIMKLA, C1orf50, ENSG00000283580, ZNF691, ZNF691-DT, ENSG00000288955, SLC2A1, SLC2A1-DT, CFAP144, CDC20, CDC20-DT, HYI, HYI-AS1, ST3GAL3, ENSG00000236200, SLC6A9, TMEM53, ARMH1, BEST4,
PLK3, RNU5E-6P, EIF2B3, ZSWIM5, HPDL, TESK2, ENSG00000288208, PRDX1, AKR1A1, ENSG00000232467, MKNK1, MOB3C, CYP4X1, PDZK1IP1, STIL, CMPK1, TRABD2B, AL356289.1, AC099788.1, DMRTA2, AL049637.2, ENSG00000290102, ENSG00000213478, RNF11, LINC01562,
OSBPL9, RAB3B, BTF3L4, RPL9P12, TUT4, ZYG11B, IFT25, LRRC42, ENSG00000225183, CDCP2, MRPL37, CYB5R5, TTC22, AC096536.3, MIR4422HG, AL390243.1, LINC02777, ENSG00000237352, AC093424.1, FGGY, HSD52, CYP2J2, LOC101926964, RNU6-1177P, DOCK7,
DOCK7-DT, ENSG00000237163, AL162400.1, MIR6068, ALG6, PGM1, ROR1-AS1, CACHD1, DNAJC6, ENSG00000290094, PDE4B, DYNLT5, C1orf141, RNU6-1031P, ENSG00000238139, AL117353.1, RN7SL538P, NEGR1, RABGGTB, SNORD45C, MIR7156, LOC100421400, PIGK, ENSG00000289212, NEXN,
NEXN-AS1, FUBP1, PTGFR, AL353651.1, ST13P20, ADGRL2, LINC01362, ENSG00000271576, ENSG00000289881, MCOLN2, DNAI3, BCL10, DDAH1, AC092807.3, ENSG00000224466, SH3GLB1, CLCA4-AS1, HS2ST1, SELENOF, PKN2-AS1, GBP3, AC099063.1, LRRC8B, AL596214.1, LRRC8C,
LRRC8C-DT, ENSG00000271949, ENSG00000226394, ZNF326, ENSG00000228175, TGFBR3, BTBD8, PRKAR1AP1, SNORD21, ARHGAP29, LOC124905716, AC092802.2, LINC01787, PTBP2, DPYD, MIR137HG, MIR137, MIR2682, LINC01776, SNX7, ENSG00000280040, FRRS1, DPH5, DPH5-DT, LOC101928334,
S1PR1, ENSG00000225938, LINC01307, OLFM3, ENSG00000233359, MIR7852, CFAP276, CELSR2, AMIGO1, AL355310.1, GNAT2, GSTM1, EPS8L3, CSF1, AHCYL1, SLC16A4, CEPT1, DRAM2, C1orf162, TMIGD3, ADORA3, INKA2, INKA2-AS1, SLC16A1, ENSG00000226419,
AL390242.1, PTPN22, LOC100421116, TSPAN2, ENSG00000233730, ENSG00000229101, AL390066.1, CD58, PTGFRN, RNA5SP55, MIR942, TENT5C, TENT5C-DT, TBX15, LOC105378933, AL139420.2, ENSG00000223804, ENSG00000290569, NBPF8, ENSG00000226067, ENSG00000281741, RNVU1-15, NBPF15, LINC01145, RNVU1-31,
PIAS3, LIX1L, POLR3GL, ANKRD34A, ENSG00000225603, RNU1-151P, PRKAB2, ENSG00000180867, AC242426.2, BCL9, ACP6, ENSG00000280649, RNVU1-27, PDE4DIP, ENSG00000274265, ENSG00000289614, H2BC19P, H2AC18, ENSG00000290791, H2BC20P, ENSG00000290792, H2AC20, CA14, AC242988.1, RPRD2,
RN7SL600P, ENSA, LOC112268239, GOLPH3L, HORMAD1, AL590133.1, RNU6-884P, C1orf56, SEMA6C, ENSG00000289288, TIPE2, PI4KB, AL391069.3, TUFT1, AL365436.2, SNX27, AL589765.7, AL450992.1, FLG-AS1, HRNR, SPRR2D, S100A6, S100A5, SNAPIN, GATAD2B,
LOC101928059, JTB, JTB-DT, AQP10, CHRNB2, LOC107985206, MUC1, THBS3-AS1, MIR92B, MTX1, GBA1LP, SCAMP3, CLK2, HCN3, ASH1L-AS1, RIT1, RAB25, MEX3A, BGLAP, GLMP, AL139130.1, IQGAP3, NAXE, AL590666.3, CRABP2,
PRCC, NTRK1, ARHGEF11, VDAC1P9, LINC01704, ENSG00000231434, ACKR1, FCER1A, OR10J6P, FCRL6, IGSF9, CASQ1, PEA15, DCAF8, DCAF8-DT, NHLH1, VANGL2, SLAMF7, ITLN1, ITLN2, F11R, DEDD, PPOX, ENSG00000290115, B4GALT3,
FCER1G, MPZ, AL831711.1, HSPA6, FCRLA, FCRLB, OLFML2B, ENSG00000285636, SH2D1B, UQCRBP2, RGS4, LOC124904671, LRRC52-AS1, AL356441.1, AL358115.1, ENSG00000203307, MAEL, ILDR2, GPA33, LINC01363, SFT2D2, CCDC181, ENSG00000234604, KIFAP3, NTMT2,
SRP14P4, VAMP4, ENSG00000213060, SUCO, AL022310.1, AL139142.1, ANKRD45, ENSG00000285777, RN7SKP160, RC3H1, RC3H1-DT, RABGAP1L, RABGAP1L-DT, RPS26P12, SCARNA3, RASAL2, RASAL2-AS1, TEX35, LOC101928866, RALGPS2, ANGPTL1, TOR3A, SOAT1, CEP350, LHX4,
STX6, MR1, IER5, ENSG00000289589, CACNA1E, LAMC2, NMNAT2, ENSG00000289099, C1orf21, C1orf21-DT, AL078645.1, EDEM3, ENSG00000260976, GS1-204I12.4, LINC01036, AL691515.2, ENSG00000271187, RGS18, CDC73, CFH, ENSG00000289697, ASPM, C1orf53, LHX9, ENSG00000232824,
ENSG00000287989, LOC124904478, PTPRC, ENSG00000228530, ENSG00000229747, NR5A2, LINC00862, ZNF281, INAVA, TMEM9, PHLDA3, CSRP1, CSRP1-AS1, AC092800.1, NAV1, SHISA4, PPP1R12B, SYT2, KDM5B, MGAT4EP, ENSG00000214796, TMEM183A, CHI3L1, ENSG00000288925, BTG2,
BTG2-DT, LINC00303, REN, GYG2P2, NUAK2, BLACAT1, RAB29, AC119673.1, SLC41A1, ENSG00000286619, LOC124900428, AVPR1B, AVPR1B-DT, AC244034.2, EIF2D, DYRK3, DYRK3-AS1, MAPKAPK2, IL10, IL19, FCMR, C1orf116, C4BPB, CR1, CR1L,
CD46P1, ENSG00000289071, ENSG00000231648, AL023754.2, LAMB3, SYT14, SERTAD4, RCOR3, SNX25P1, RD3, AC105275.1, SLC30A1, ENSG00000288738, RN7SKP98, AL606468.1, NENF, LOC105372906, ENSG00000237980, BATF3, FLVCR1, FLVCR1-DT, VASH2, PTPN14, TGFB2-OT1, LINC02869,
EPRS1, MARK1, DUSP10, ENSG00000227925, LOC105372984, AL359979.1, CAPN2, RN7SKP49, CNIH3, CNIH3-AS2, LBR, ENSG00000234476, AC092811.1, ENAH, ENSG00000289602, EPHX1, ENSG00000213032, MIXL1, ENSG00000275406, ENSG00000223282, ITPKB, PSEN2, CDC42BPA, LOC105373289, MIR5008,
WNT3A, GUK1, IBA57-DT, H2AC25, H2BC26, RNF187, ENSG00000279306, RNA5S17, LINC02815, CCSAP, ENSG00000290037, ABCB10, LINC01736, ENSG00000224407, PGBD5, LOC124904544, RPS24P4, MIR1182, SIPA1L2, PCNX2, ENSG00000251508, AL360006.1, AL122008.1, AL161640.1, ENSG00000289057,
LINC02971, GNG4, MIR1537, ENSG00000229291, NID1, ENSG00000235371, GPR137B, EDARADD, RYR2, CHRM3-AS2, MAP1LC3C, ZBTB18, ENSG00000289055, ENSG00000289439, CATSPERE, DESI2, DRC8, ENSG00000272195, SMYD3, ENSG00000230813, ENSG00000229112, ENSG00000227953, ENSG00000252011, ZNF695, ENSG00000196242,
GCSAML, ENSG00000239395, OR11L1, TRIM58, ENSG00000226191, ENSG00000289367, OR2M5, OR2T10, ZNF672, ZNF692, ZNF692-DT, AL157709.1, AL513304.1, AL355597.1, PITRM1, LOC124902537, ENSG00000233117, LINC00703, LINC00705, MANCR, AKR1E2, ENSG00000291045, TUBAL3, LOC105376380, ASB13,
ENSG00000270427, IL2RA, ENSG00000201581, LINC02649, PRKCQ, LINC00707, ENSG00000285988, SFMBT2, LINC02642, ENSG00000230121, CELF2, ENSG00000230322, LOC105376412, PROSER2, PROSER2-AS1, SEC61A2, RN7SL198P, ENSG00000289395, RNU6ATAC39P, OPTN, CCDC3, ENSG00000289266, MCM10, LOC105376419, FAM107B,
OLAH, RPP38, RPP38-DT, NMT2, ENSG00000228181, STAM, STAM-DT, MRC1, SLC39A12-AS1, CACNB2, ENSG00000240291, ENSG00000239539, AC069549.2, LUZP4P1, MIR1915HG, SKIDA1, AL358780.1, ENSG00000279631, AL158211.2, AL158211.4, AL158211.3, SPAG6, PIP4K2A, PTF1A, OTUD1,
AL512603.2, KIAA1217, ENSG00000228667, ENSG00000274242, GAD2, ANKRD26, LRRC37A6P, ENSG00000213770, LINC02652, RNU6-270P, ENSG00000271220, ENSG00000232624, ENSG00000290014, SVIL-AS1, LOC105376473, MIR604, MTPAP, AL590068.1, LOC105376479, AL359546.1, LOC124906892, ENSG00000289412, HMGB1P7, EPC1, NRP1,
ENSG00000288987, AL392046.1, CCNY, FZD8, MIR4683, RPL7P37, ENSG00000227313, ZNF37A, ENSG00000283930, ZNF37BP, ZNF33B, LOC105378268, ENSG00000259869, RNU6ATAC11P, ENSG00000285712, AL450326.3, ZNF485, CAP1P2, ENSG00000223910, ZNF32, ENSG00000237590, AL137026.3, AL356157.3, LOC124902534, MARCHF8,
ENSG00000289636, ENSG00000254929, ENSG00000248682, ARHGAP22, WDFY4, C10orf53, AC022537.1, MIR605, LOC105378305, ENSG00000223841, IPMK, PHYHIPL, CCDC6, CDK1, TMEM26-AS1, EGR2, REEP3, LOC124902439, ENSG00000228065, ENSG00000277056, RN7SL394P, DNAJC12, MYPN, PBLD, RUFY2,
DNA2, SLC25A16, CCAR1, SRGN, NEUROG3, LOC101929021, COL13A1, TYSND1, NODAL, PRF1, AC073176.2, UNC5B, VSIR, RNU7-38P, ENSG00000289592, CHST3, ASCC1, ANAPC16, DNAJB12, MICU1, ENSG00000231471, P4HA1, DNAJC9, DNAJC9-AS1, ANXA7,
AC073389.1, MYOZ1, POFUT4, ENSG00000279689, NDST2, ENSG00000272916, AP3M1, KAT6B, VDAC2, COMTD1, AC010997.3, ENSG00000278992, DLG5, ENSG00000233871, AL731555.1, AL133481.1, ENSG00000235924, PLAC9, DYDC2, DYDC1, TSPAN14, SH2D4B, ENSG00000278333, GRID1, AL844892.2,
LDB3, ADIRF, ENSG00000271880, ENSG00000272734, AL136982.7, NUTM2A-AS1, LINC00863, RPL11P3, ENSG00000233292, LOC124902477, ENSG00000224289, PANK1, PANK1-AS1, FGFBP3-AS1, FFAR4, LGI1, SLC35G1, PLCE1, TBC1D12, PDLIM1, ALDH18A1, AL365273.1, CCNJ, SLIT1, FRAT1,
FRAT2, ENSG00000225850, ZDHHC16, EXOSC1, MMS19, UBTD1, MORN4, PI4K2A, AVPI1, NKX2-3, DNMBP, DNMBP-AS1, ERLIN1, NDUFB8, ENSG00000255339, SLF2, AL138762.1, LZTS2, LBX1-AS1, CUEDC2, ENSG00000272933, RNU6-1231P, CALHM1, NEURL1, COL17A1,
CFAP43, SORCS1, MAPKAPK5P1, DUSP5, RBM20, ENSG00000289954, ADRA2A, ENSG00000233547, HABP2, CASP7, ENSG00000288933, ADRB1, LOC101927692, ATRNL1, GFRA1, SHTN1, AC023283.1, MIR3663HG, MIR3663, KCNK18, PDZD8, AL513324.1, RAB11FIP2, CASC2, DENND10,
RGS10, TIAL1, ENSG00000234569, FGFR2, TACC2, MIR3941, FAM24B, C10orf88B, PSTK, AC068058.1, ABRAXAS2, ZRANB1, LINC00601, DOCK1, INSYN2A, MKI67, LINC01163, LOC124902559, MGMT, EBF3, PPP2R2D, DPYSL4, PAOX, ENSG00000289568, PGGHG,
PTDSS2, HRAS, LMNTD2-AS1, MIR210, MIR210HG, PHRF1, CRACR2B, POLR2L, LINC02688, ENSG00000287935, CTSD, ENSG00000230834, LSP1, PRR33, ENSG00000229671, MIR483, IGF2, CD81-AS1, NAP1L4, FAM86GP, ART5, TRIM68, TRIM34, TRIM5, TRIM22,
RRP8, ILK, AC091564.2, AC091564.6, ZNF215, AC087280.2, ZNF214, NLRP14, AC107884.2, TUB, ENSG00000289518, ENSG00000254554, RNF141, LYVE1, LOC124902629, ENSG00000289919, KC877392.1, GALNT18, AC124276.1, PARVA, ENSG00000240454, RRAS2, INSC, LINC02751, LINC02682,
MIR6073, AC103794.1, SOX6, PLEKHA7, KCNC1, LDHAL6A, MRGPRX2, ENSG00000255193, ANO3, BDNF, ENSG00000271332, LINC02755, ENSG00000281880, ENSG00000285283, CD59, FBXO3, LINC02722, ENSG00000220204, ENSG00000289526, AC090692.2, MIR3973, COMMD9, IFTAP, RAG2, LINC01499,
LINC02741, HNRNPKP3, ALKBH3-AS1, AC087521.3, C11orf96, ACCSL, CD82, AC010768.2, TSPAN18, TP53I11, PRDM11, ENSG00000254427, ENSG00000255267, AC018716.2, CHST1, LINC02716, MDK, F2, PACSIN3, MTCH2, TRIM53CP, FOLH1, SLC43A3, SLC43A1, MED19,
TMX2, TMX2-CTNND1, CTNND1, GLYATL2, DTX4, LOC102723575, RN7SKP192, STX3, OOSP3, MS4A4E, MS4A4A, MS4A8, CD6, VWCE, LOC105369329, LRRC10B, MIR4488, LOC101927495, FADS3, LINC02733, ENSG00000254454, SCGB1A1, AP001363.2, AHNAK, EEF1G,
ROM1, EML3, LRRN4CL, RNU2-2, CHRM1-AS1, SLC22A25, ENSG00000256847, PLAAT4, PLAAT3, ZFTA, NAA40, PLCB3, CATSPERZ, RPS6KA4, AP005273.1, NRXN2-AS1, ENSG00000289058, MAP4K2, CDC42BPG, ATG2A, PPP2R5B, SAC3D1, TM7SF2, MRPL49, FAU,
CAPN1, CAPN1-AS1, LOC105369344, FRMD8, NEAT1, FAUP4, AP000769.6, SCYL1, EHBP1L1, ENSG00000289339, RELA, RELA-DT, CTSW, RAB1B, ENSG00000254762, AP001107.3, ENSG00000289560, CD248, SLC29A2, AP001107.5, ENSG00000254596, PELI3, ZDHHC24, ACTN3, RBM14,
RBM14-RBM4, RBM4, ENSG00000213409, PC, RHOD, CLCF1, ENSG00000256514, TBC1D10C, PTPRCAP, CORO1B, GSTP1, NUDT8, TBX10, ACY3, ENSG00000227834, ENSG00000254610, ENSG00000290995, NDUFS8, GLTC1, TCIRG1, ENSG00000289908, LRP5, PPP6R3, TPCN2, AP000879.2,
KRTAP5-14P, FAM86C1P, ENSG00000291186, ALG1L9P, INPPL1, ENSG00000256633, MIR139, PDE2A, PDE2A-AS1, ENSG00000256007, STARD10, ARHGEF17, RELT, FAM168A, PLEKHB1, RAB6A, AP002770.1, AP003717.1, AP001085.1, KCNE3, ENSG00000286943, SPCS2, XRRA1, ENSG00000279117, ARRB1,
KLHL35, AP000785.1, WNT11, PAK1, ALG8, KCTD21-AS1, GAB2, NARS2, TENM4-AS1, RAB30, AP000893.2, ENSG00000250257, AP003059.2, TMEM135, NAALAD2, ENSG00000261645, RPL7AP57, SLC36A4, ENSG00000278953, MRE11, ANKRD49, C11orf97, ENSG00000280167, PIWIL4, ENSG00000270578,
ENSG00000270689, LOC107984377, MIR1260B, RN7SKP115, CEP126, ENSG00000270868, LOC100421658, MMP10, MMP3, DYNC2H1, LINC02552, ENSG00000270449, CASP1, ENSG00000254433, GUCY1A2, AP003027.1, ENSG00000287245, LOC124902752, MIR4491, POU2AF1, LOC100132078, AP002008.1, PPP2R1B, CRYAB, LOC105369496,
ENSG00000288070, RNU7-187P, TTC12, TTC12-DT, ANKK1, TMPRSS5, HTR3B, ZBTB16, ENSG00000289230, RBM7, C11orf71, ENSG00000255663, ENSG00000256972, AP000465.1, ENSG00000256717, ENSG00000279771, APOC3, ENSG00000235910, SIK3, AP000936.1, TAGLN, FXYD6, FXYD6-FXYD2, RN7SL828P, SMIM35,
JAML, CXCR5, BCL9L, MIR4492, CENATAC, ENSG00000255121, C2CD2L, HINFP, CBL, C1QTNF5, USP2-AS1, NECTIN1-AS1, AP001360.1, POU2F3, TLCD5, GRIK4, MIR100HG, AP001970.1, ENSG00000290695, HEPACAM, AP000842.1, RNU4-86P, ST3GAL4, GSEC, ENSG00000257271,
ENSG00000289093, ARHGAP32, BARX2, ENSG00000289223, PRDM10, PRDM10-DT, ST14, ADAMTS8, AP002856.3, AP003025.2, ENSG00000279497, IGSF9B, AP000911.1, B3GAT1, B3GAT1-DT, IQSEC3, AC007406.1, B4GALNT3, RNU4ATAC16P, ERC1, AC004803.1, LINC00942, FBXL14, WNT5B, ENSG00000289832,
AC005342.2, AC005293.1, ENSG00000256902, FKBP4, ITFG2-AS1, ITFG2, ENSG00000258325, LOC124902860, TULP3, TEAD4, TSPAN9, AC005865.2, ENSG00000291189, ENSG00000257048, PRMT8, ENSG00000290204, CCND2, ENSG00000285901, LTBR, ENSG00000276718, IFFO1, ENSG00000285238, LPAR5, ACRBP, PTMS,
GPR162, P3H3, U47924.3, PTPN6, PEX5, AC018653.1, ENSG00000256552, KLRG1, A2M, ENSG00000214826, LOC374443, CLECL1P, CD69, LINC02470, CLEC12A, CLEC7A, KLRC3, KLRC1, MAGOHB, ENSG00000255790, RPL23AP66, DUSP16, GPR19, APOLD1, RPL37AP9,
HEBP1, HTR7P1, AC023790.2, AC007527.2, ENSG00000256346, AC092112.1, ENSG00000244573, ENSG00000290040, RN7SKP134, ENSG00000214772, ART4, MGP, DERA, ENSG00000256134, MGST1, AEBP2, SPX, ST8SIA1, C2CD5, ENSG00000250166, ETNK1, ETNK1-DT, LINC02955, SOX5-AS1, ENSG00000255921,
IRAG2, KRAS, LMNTD1, AC022509.3, PPFIBP1, RNU4-54P, AC012150.1, ERGIC2, RNA5SP356, ENSG00000284682, TSPAN11, FLJ13224, LINC02387, AC068792.1, ENSG00000276058, RESF1, ENSG00000255760, RNU6-494P, DNM1L, LRRK2, LINC01779, AC079684.1, DBX2, ENSG00000257319, LOC100419293,
AC009248.2, SCAF11, AC008083.2, RPAP3, ENSG00000257433, AC121338.1, AC121338.2, ENSG00000258051, CCDC184, ENSG00000197376, CACNB3, DRC2, RPL32P27, WNT10B, WNT1, DHH-AS1, TUBA1B, ENSG00000291295, PRPH, TROAP, C1QL4, SPATS2, ENSG00000257954, PRPF40B, AQP6,
LIMA1, DIP2B, RNU6-769P, LETMD1, SCN8A, FIGNL2, LOC102724178, NR4A1AS, KRT87P, ENSG00000257830, KRT75, ENSG00000258120, ENSG00000257125, ENSG00000257389, KRT78, ENSG00000241146, TNS2-AS1, SOAT2, RARG, SP1, MAP3K12, TARBP2, AC023509.3, RPL31P51, CALCOCO1,
CISTR, ENSG00000274817, ENSG00000277129, HOXC9, HOXC5, MIR615, HOXC4, LINC02381, MIR3198-2, HNRNPA1, ENSG00000289154, NFE2, GPR84, GTSF1, OR10AE3P, ITGA7, GDF11, MMP19, DGKA, CDK2, PMEL, AC025162.1, RAB5B, ANKRD52, CS,
ENSG00000257303, ENSG00000144785, CNPY2, IL23A, GLS2, BAZ2A, ATP5F1B, NEMP1, LRP1-AS, NXPH4, MBD6, ARHGEF25, TSPAN31, CDK4, MARCHF9, CYP27B1, METTL1, EEF1AKMT3, ENSG00000257921, LINC03235, LOC101927608, ATP23, AC108721.1, TAFA2, MON2-AS1,
MIRLET7I, LINC01465, MIRLET7IHG, AC048341.2, RPL32P26, DPY19L2, ENSG00000255642, RXYLT1-AS1, AC020611.2, TBC1D30, ENSG00000288591, ENSG00000255700, HMGA2, AC107308.1, RNA5SP362, IRAK3, ENSG00000225422, MIR6502, CAND1, LINC02420, DYRK2, AC078777.1, IFNG-AS1, SAXO6, ENSG00000251301,
CPM, ENSG00000257818, YEATS4, RAB3IP, RAB3IP-DT, KCNMB4, TSPAN8, FAABTP, AC011601.1, RAB21, AC089984.1, ENSG00000257113, LOC100130268, CAPS2, ENSG00000257497, CSRP2, NAV3, SYT1, ENSG00000257956, AC073569.3, RNA5SP363, MIR618, LIN7A, METTL25, CCDC59,
AC091214.1, SLC6A15, ALX1, NTS, AC079598.1, TMTC3, CEP290, LINC02458, AC024909.1, ATP2B1, ATP2B1-AS1, ENSG00000258290, LINC02404, SOCS2, SOCS2-AS1, PLXNC1-AS1, AC073655.2, NR2C1, ENSG00000289510, ENSG00000285030, ENSG00000289949, AC008149.1, AC007513.1, SLC25A3, ANKS1B,
ANO4, UTP20, CHPT1, RPL9P24, LINC02401, GLT8D2, AC089983.2, CHST11, C12orf75-AS1, C12orf75, CKAP4, PWP1, ASCL4, ENSG00000258072, ISCU, MIR4496, RNU7-169P, AC087893.2, TRPV4, MIR4497, GLTP, AC007834.1, AC084876.1, ANAPC7, VPS29,
PPTC7, TCTN1, HVCN1, PHETA1, LINC02356, ALDH2, AC073575.2, NAA25, RPL7AP60, ENSG00000257658, OAS1, OAS2, AC004551.1, RASAL1, MIR7106, DRC10, TPCN1, SLC8B1, ENSG00000257935, LINC01234, AC009731.1, AC026765.2, TESC, ENSG00000258285, PEBP1,
AC026367.2, HSPB8, ENSG00000256311, BICDL1, RPLP0, PXN-AS1, AC004263.1, RNU4-2, PLA2G1B, TRIAP1, GATC, RNF10, LOC128071547, CABP1-DT, MIR4700, ENSG00000286493, AC069209.1, AC069209.2, P2RX4, CAMKK2, RNF34, ORAI1, AC084018.2, SETD1B, BCL7A,
MLXIP, LRRC43, ENSG00000289831, CCDC62, HIP1R, MPHOSPH9, MTRFR, ENSG00000286092, DNAH10, CCDC92, ZNF664, ENSG00000274874, NCOR2, ENSG00000280097, BRI3BP, LINC00939, LINC02826, ENSG00000256128, LINC02372, LOC105370061, ENSG00000256292, STX2, RAN, AC073862.1, ENSG00000280200,
ENSG00000280002, AC137590.2, EP400P1, AC138466.3, AC138466.1, LINC02361, AC148477.4, ENSG00000280150, AC148476.1, AC131212.1, ENSG00000255703, ZMYM5, AL355001.2, ZMYM2, GJA3, GJB2, GJB6, AL512652.1, ENSG00000233851, ENSG00000180172, SKA3, MRPL57, MIPEPP3, LOC101928764, ENSG00000236953,
ZDHHC20, SPATA13, ATP12A, ENSG00000231417, LINC00463, LINC01053, MTMR6, RN7SL741P, SHISA2, CDK8, ENSG00000230641, ENSG00000229609, GTF3A, ENSG00000279499, ENSG00000289302, ENSG00000237879, ENSG00000286286, ENSG00000237637, PDS5B, AL138820.1, ENSG00000226968, ENSG00000288767, NBEA, MAB21L1, DCLK1,
SPART-AS1, SPART, STOML3, RNY4P14, ENSG00000230710, FOXO1, WBP4, KBTBD7, MTRF1, NAA16, RGCC, ENSG00000229928, ENSG00000226519, SMIM2-AS1, ENSG00000289852, SIAH3, LRRC63, LINC00563, LINC01198, AL359880.1, ESD, HTR2A, MED4, LPAR6, CYSLTR2,
CDADC1, ENSG00000288743, RCBTB1, KPNA3, AL136301.1, RNASEH2B, GUCY1B2, CKAP2, CKAP2-DT, ENSG00000290856, PCDH17, ENSG00000223815, ENSG00000270856, H3P36, DACH1, BORA, MZT1, LINC00393, ENSG00000223880, AC000403.1, FBXL3, MYCBP2-AS1, AC001226.1, POU4F1, RBM26,
RBM26-AS1, ENSG00000227862, SLITRK1, MIR4500, LINC00559, RNU6-75P, GPC5, BRD7P5, ENSG00000286334, IPO5, MIR3170, GPR18, HMGB3P4, CLYBL, AL355338.1, LINC00554, LOC107984574, NALCN-AS1, ITGBL1, TEX30, ENSG00000275502, LINC00460, AL138689.2, TNFSF13B, ENSG00000229792,
LINC00676, AL162497.1, ENSG00000279237, RAB20, PRECSIT, SOX1, AL139384.2, ATP11A-AS1, ENSG00000235280, KARS1P2, PROZ, ENSG00000233695, RASA3, UPF3A, ENSG00000238344, CCNB1IP1, PARP2, AL355075.4, RPPH1, ENSG00000258863, ENSG00000259060, ANG, RNASE6, RNASE2, ZNF219,
TMEM253, LOC100129923, SALL2, TRAV2, TRAV11, TRAV9-2, TRAV21, TRAV35, TRAV38-2DV8, TRD-AS1, TRDD3, TRAJ61, TRAJ49, TRAJ48, TRAJ41, TRAJ35, TRAJ31, TRAJ24, TRAJ23, TRAJ12, TRAJ11, TRAJ10, TRAJ8, TRAJ7, TRAJ4,
TRAJ3, HAUS4, MIR4707, ENSG00000280129, C14orf93, CDH24, LOC105370705, CEBPE, ENSG00000288931, RNF212B, RNU6-1046P, HOMEZ, SLC22A17, CMTM5, AP1G2, JPH4, BRD7P1, DHRS4L2, DHRS4L1, CARMIL3, CPNE6, IRF9, REC8, CIDEB, ADCY4,
NYNRIN, STXBP6, FOXG1, LINC01551, LINC02282, AL133372.3, G2E3-AS1, COCH, NUBPL, ENSG00000257155, AL355112.1, ENSG00000289111, EGLN3, RPL23AP8, CFL2, SEPTIN7P1, NFKBIA, RALGAPA1, LINC00517, SSTR1, LRFN5, AL445074.1, AL442163.1, LINC02307, FSCB,
LOC105370473, POLE2, KLHDC1, RN7SKP193, L2HGDH, CDKL1, AL359397.1, FRMD6, PTGER2, ENSG00000289424, ERO1A, STYX, GNPNAT1, GNPNAT1-DT, AL365295.1, LINC02331, LOC124903317, CGRRF1, ENSG00000285774, ATG14, KTN1, KTN1-AS1, AL138995.1, TMEM260, OTX2,
ENSG00000259136, NAA30, ENSG00000259039, PSMA3, GPR135, JKAMP, L3HYPDH, RTN1, PCNX4, PCNX4-DT, DHRS7, AL049874.3, SIX1, CDC50B, LINC03033, LINC01303, SNAPC1, ENSG00000186369, AL390816.2, ENSG00000258645, SGPP1, RNU7-116P, AKAP5, PPP1R36, PLEKHG3,
FNTB, AL139022.2, MIR4706, MAX, MIR4708, AL157997.1, AL359232.1, PLEK2, LOC100419668, ARG2, RAD51B, ENSG00000287385, AL133313.1, ACTN1-DT, ADAM21, SYNJ2BP, SYNJ2BP-COX16, ENSG00000259079, SNORD56B, LOC124903342, RGS6, AC004828.1, RBM25, ENSG00000258813, ENSG00000133961,
AC005280.1, AC005280.2, ENSG00000285006, ACOT4, ENSG00000288797, PNMA1, MIR4505, COQ6, FAM161B, ALDH6A1, LIN52, VSX2, LOC100419503, YLPM1, MLH3, ENSG00000289340, BATF, FLVCR2, FLVCR2-AS1, TTLL5, ERG28, VASH1, ENSG00000258569, POMT2, GSTZ1,
NRXN3, SEL1L, FLRT2-AS1, AL359237.1, GPR65, PTPN21, ENSG00000283627, ENSG00000258380, TDP1, KCNK13, NRDE2, ENSG00000275198, DGLUCY, AL135818.2, CCDC88C-DT, ENSG00000279286, ENSG00000258774, TC2N, ATXN3, CPSF2, NDUFB1, AL133240.1, LGMN, CHGA, COX8C,
IFI27L2, LOC105370635, SERPINA13P, DICER1, DICER1-AS1, AL133467.2, LOC124903372, ENSG00000277468, TUNAR, ENSG00000223299, LINC02325, LINC02312, LINC01550, LINC02914, CCDC85C, AL160313.1, EML1, YY1, MIR345, ENSG00000258620, LINC00523, AL132711.1, AL117190.2, SNORD114-28, SNORD114-27,
SNORD114-29, LOC124903422, MIR539, MIR487B, MIR889, ENSG00000223403, LINC00239, PPP2R5C, ENSG00000289049, ENSG00000259161, AL118558.3, ENSG00000289482, MOK, RPL13P6, ENSG00000288610, KLC1, AL049840.6, AL049840.5, PPP1R13B, PPP1R13B-DT, KIF26A, ENSG00000258748, ENSG00000289840, LINC02691, LINC02280,
ADSS1, ZBTB42, CEP170B, PLD4, CDCA4, GPR132, ENSG00000279495, MTA1, MTA1-DT, CRIP1, ENSG00000257341, TMEM121, ENSG00000253364, IGHD2-21, IGHV6-1, IGHV3-7, IGHV3-13, ENSG00000273894, IGHV2-26, IGHV3-30-2, IGHV3-32, IGHV4-34, IGHV3-41, IGHVIII-47-1, IGHV3-53,
IGHV4-55, IGHV3-64, IGHV1-67, IGHV2-70D, IGHV3-72, IGHV4-80, NIPA2, UBE3A, MIR4715, ATP10A, LINC02346, OCA2, APBA2, AC127522.1, ENSG00000259300, ARHGAP11B-DT, ARHGAP11B, OTUD7A, CHRNA7, ARHGAP11A, ENSG00000262728, ARHGAP11A-SCG5, GREM1, ENSG00000215296, KATNBL1,
ENSG00000252425, LOC105370764, ENSG00000259665, ENSG00000288808, ENSG00000259380, LINC02915, BUB1B, ENSG00000137843, PAK6-AS1, ENSG00000279409, ANKRD63, DISP2, ENSG00000289148, AC013356.3, CHST14, CCDC32, RPUSD2, SPINT1, SPINT1-AS1, CHAC1, AC020661.2, ENSG00000259521, OIP5-AS1, ITPKA, LTK,
LOC105370791, JMJD7-PLA2G4B, JMJD7, AC020659.2, CAPN3, TP53BP1, ELL3, SERF2, MIR1282, FRMD5, CTDSPL2, ENSG00000259595, B2M, SORD, DUOXA1, AC051619.7, AC051619.8, GATM, AC025580.3, COXFA4L3, ENSG00000259354, LOC105370802, ENSG00000287439, SLC24A5, DUT,
DUT-AS1, FBN1, FBN1-DT, CEP152, ENSG00000259700, AC022306.2, ATP8B4, SCG3, TMOD2, AC026770.1, AC023906.3, GNB5, ENSG00000259577, MYO5A, AC018926.1, MIR628, PRTG, ENSG00000285253, TCF12-DT, AC025271.4, RPS13P7, ALDH1A2, LIPC, ANXA2, RORA,
C2CD4A, ENSG00000259370, RPS27L, USP3-AS1, CIAO2A, ZNF609, OAZ2, MIR1272, RASL12, KBTBD13, AC013553.4, CLPX, CILP, PARP16, SMASR, ENSG00000259347, SMAD3-AS1, MAP2K5-DT, SKOR1, RNU6-1, PIAS1, CORO2B, ENSG00000289998, ANP32A, NOX5,
ENSG00000259265, EWSAT1, AC027088.2, PAQR5, ENSG00000245750, ENSG00000259215, ENSG00000289525, AC009434.1, SALRNA3, THSD4, CT62, NR2E3, CD276, LOC124903523, STRA6, PPIAP46, ENSG00000275527, MPI, RPP25, SCAMP5, RPL36AP45, SIN3A, PTPN9, NRG4, TMEM266,
SCAPER, PSTPIP1, ENSG00000278991, TSPAN3, LINGO1-AS2, DNAJA4, DNAJA4-DT, HYKK, PSMA4, ENSG00000259555, ENSG00000273512, ENSG00000279235, RASGRF1-AS1, MINAR1, RNU6-667P, ENSG00000279719, ARNT2, ARNT2-DT, ENSG00000277782, ENSG00000284709, AC026956.2, ADAMTS7P1, ENSG00000290944, UBE2Q2P2, WHAMM,
AC024270.5, HDGFL3, BNC1, ADAMTSL3, AC027807.2, PDE8A, ENSG00000259375, KLHL25, AGBL1-AS1, MIR3529, ABHD2, AC013565.3, POLGARF, ENSG00000279708, MIR9-3HG, LOC105371031, RHCG, TICRR, WDR93, PEX11A, MESP2, ARPIN, ARPIN-AP3S2, ENSG00000259273, SEMA4B,
ZNF774, AC103739.2, LOC105370969, FURIN, CRAT37, LOC124903615, ENSG00000289017, RGMA, ENSG00000288991, ENSG00000257060, ENSG00000289464, LINC00924, AC012409.1, AC012409.4, NR2F2, ENSG00000259275, ENSG00000291301, AC026523.1, ENSG00000287321, LOC124903587, FAM169BP, ENSG00000259424, LUNAR1, TTC23-AS1, LRRC28,
LYSMD4, ADAMTS17, SPATA41, ALDH1A3, AC019254.2, CHSY1, PCSK6, PCSK6-AS1, TARS3, ENSG00000226942, FAM234A, PDIA2, PGAP6, RPL23AP5, METTL26, MCRIP2, FBXL16, CCDC78, LMF1-AS1, LMF1, SOX8, CEROX1, ENSG00000260702, ENSG00000260403, AC120498.6,
TPSD1, TPSP2, BAIAP3, UNKL, ENSG00000280062, TMEM204, CRAMP1, RPS2, ENSG00000255198, ENSG00000255513, SNORA78, GFER, PGP, TBC1D24, ELOB, AC092117.1, PRSS21, FLYWCH2, KREMEN2, PKMYT1, AC004233.3, TNFRSF12A, CLDN6, HCFC1R1, THOC6,
RNU1-22P, AC108134.2, OR1F1, MEFV, DNASE1, TRAP1, CREBBP, TRIDDENT, TFAP4, PAM16, DNAJA3, UBALD1, ROGDI, ENSG00000260338, AC138420.1, ABAT, ENSG00000260350, USP7, AC087190.2, AC012178.1, GRIN2A, EMP2, CIITA, RMI2, LOC105371083,
SNN, ENSG00000175604, AC010333.3, CPPED1, ENSG00000262097, MIR193BHG, PDXDC1, NTAN1, NDE1, MARF1, MIR484, LOC124903658, ENSG00000259925, GDE1, IQCK-AS1, THUMPD1, CRYM, MOSMO, AC092119.3, CDR2, CDR2-DT, USP31, RNU7-24P, RBBP6, LINC01567,
ENSG00000262587, LCMT1P1, LINC02175, LOC100421173, LCMT1, LCMT1-AS1, LINC02191, HS3ST4, LINC02195, KDM8, GSG1L, SBK1, LOC124903670, CLN3, ENSG00000261832, AC145285.6, ATP2A1, ATP2A1-AS1, ENSG00000291188, ENSG00000198106, ENSG00000289029, SLC7A5P1, ENSG00000288632, SPN, ENSG00000280607
